Organism: Homo sapiens
Source: Harmonizome dataset WikiPathways Pathways 2024
Set type: pathway
Association: protein-pathway associations from curated pathways
Measurement: association by literature curation

Genes (101):
AKT1, AKT2, AKT3, ARAF, ARHGEF7, BCAR1, BRAF, BUB1B-PAK6, CAPN1, CAPN10, CAPN11, CAPN2, CAPN3, CAPN5, CAPN6, CAPN7, CAPN9, CAPNS1, CAV1, CAV2, CAV3, CDC42, CRK, CSK, DOCK1,
FYN, GIT2, GRB2, HRAS, ILK, ITGA1, ITGA10, ITGA11, ITGA2, ITGA2B, ITGA3, ITGA4, ITGA5, ITGA6, ITGA7, ITGA8, ITGA9, ITGAD, ITGAE, ITGAL, ITGAM, ITGAV, ITGAX, ITGB1, ITGB2,
ITGB3, ITGB4, ITGB5, ITGB6, ITGB7, ITGB8, MAP2K1, MAP2K2, MAP2K3, MAP2K5, MAP2K6, MAPK1, MAPK10, MAPK12, MAPK4, MAPK6, MAPK7, MYLK2, MYPN, PAK1, PAK2, PAK3, PAK4, PAK6, PDPK1,
PIK3R2, PTK2, PXN, RAC1, RAC2, RAC3, RAF1, RAP1A, RAP1B, RAPGEF1, RHO, ROCK1, ROCK2, SELENOP, SHC1, SHC3, SORBS1, SOS1, SRC, TLN1, TNS1, VASP, VAV2, VAV3, VCL,
ZYX

Gene set: Integrin mediated cell adhesion
Link: https://www.wikipathways.org/pathways/WP185.html
